Organism: Homo sapiens
Source: Human Phenotype Ontology gene annotations

Genes with this phenotype in their diseases (11):
- FDXR (ferredoxin reductase): Optic atrophy-ataxia-peripheral neuropathy-global developmental delay syndrome (ORPHA:543470, occasional)
- KDM1A (lysine demethylase 1A): Palatal anomalies-widely spaced teeth-facial dysmorphism-developmental delay syndrome (ORPHA:477993, occasional); palatal anomalies-widely spaced teeth-facial dysmorphism-developmental delay syndrome (OMIM:616728, 2/3)
- NACC1 (nucleus accumbens associated 1): Severe neurodevelopmental disorder with feeding difficulties-stereotypic hand movement-bilateral cataract (ORPHA:500545, occasional)
- NARS1 (asparaginyl-tRNA synthetase 1): neurodevelopmental disorder with microcephaly, impaired language, and gait abnormalities (OMIM:619091, 1/10)
- PIGA (phosphatidylinositol glycan anchor biosynthesis class A): multiple congenital anomalies-hypotonia-seizures syndrome 2 (OMIM:300868, 4/4)
- PSAT1 (phosphoserine aminotransferase 1): Phosphoserine aminotransferase deficiency, infantile/juvenile form (ORPHA:284417, frequent)
- SLC2A1 (solute carrier family 2 member 1): Hereditary cryohydrocytosis with reduced stomatin (ORPHA:168577, occasional)
- STRADA (STE20 related adaptor alpha): Polyhydramnios-megalencephaly-symptomatic epilepsy syndrome (ORPHA:500533, frequent)
- TMX2 (thioredoxin related transmembrane protein 2): neurodevelopmental disorder with microcephaly, cortical malformations, and spasticity (OMIM:618730)
- WARS2 (tryptophanyl tRNA synthetase 2, mitochondrial): WARS2-related combined oxidative phosphorylation defect (ORPHA:572798, frequent)
- ZEB2 (zinc finger E-box binding homeobox 2): Mowat-Wilson syndrome due to monosomy 2q22 (ORPHA:261537, occasional); Mowat-Wilson syndrome due to a ZEB2 point mutation (ORPHA:261552, occasional)

Phenotype: Cerebral white matter hypoplasia
Underdevelopment of the cerebral white matter.
Identifier: HP:0012430
Parent terms: is a Aplasia/Hypoplasia of the cerebral white matter
